GO term: double-strand break repair via classical nonhomologous end joining
Species: Caenorhabditis elegans
Database: Gene Ontology annotations
Description: An instance of double-strand break repair via nonhomologous end joining that requires a number of factors important for V(D)J recombination, including the KU70/80 heterodimer (KU), XRCC4, ligase IV, and DNA-PKcs in mammals. It does not produce translocations (as opposed to the alternative nonhomologous end joining).
Identifier: GO:0097680
Synonyms: canonical nonhomologous end joining
Parent terms: is a double-strand break repair via nonhomologous end joining
Aspect: biological process
Evidence codes: IBA biological aspect of ancestor

Genes annotated directly (1):
- hsr-9 (Protein hsr-9): involved in, IBA
